# LEF1 (human) (part 1 of 2)

Organism: Homo sapiens
Source: Enrichr library TRANSFAC and JASPAR PWMs
Set type: genes with a predicted binding motif of a transcription factor near the promoter
Resource: http://jaspar.genereg.net/html/DOWNLOAD/

Genes (4652):
SELENOF, SEPTIN4, MARCHF6, MARCHF8, A1CF, A2M, A2ML1, A4GNT, AACS, AADACL3, AANAT, AARD, ABAT, ABCA1, ABCA12, ABCA4, ABCB5, ABCC11, ABCC4, ABCC5, ABCF1, ABCG1, ABCG2, ABHD12, ABHD12B,
ABHD13, ABHD17B, ABHD18, ABHD2, ABHD3, ABLIM3, ABRA, ABRACL, ABTB2, ABTB3, ACAD8, ACADL, ACADM, ACADSB, ACBD3, ACCS, ACCSL, ACD, ACE, ACE2, ACKR3, ACMSD, ACO1, ACOT2, ACOT7,
ACOT9, ACOX2, ACOX3, ACOXL, ACSF2, ACSL1, ACSL5, ACSM2A, ACSM2B, ACSM5, ACSS3, ACTA2, ACTBL2, ACTMAP, ACTR1A, ACTR3, ACTR3C, ACTRT1, ACVR1, ACVR2B, ACVRL1, ACYP2, ADA, ADAD1, ADAM12,
ADAM2, ADAM20, ADAM30, ADAM8, ADAMTS13, ADAMTSL1, ADAR, ADAT1, ADCY6, ADD3, ADGRA2, ADGRA3, ADGRE5, ADGRF2P, ADGRG1, ADGRG4, ADGRL2, ADGRL4, ADGRV1, ADH1A, ADH1C, ADH4, ADH5, ADH7, ADI1,
ADISSP, ADO, ADORA3, ADPRM, ADRB1, ADRB2, ADSS1, AEBP2, AFDN, AFF2, AFF3, AGBL2, AGFG1, AGGF1, AGL, AGPAT1, AGPAT3, AGPAT4, AGR2, AGTPBP1, AGTR1, AGTR2, AGXT, AHNAK, AHRR,
AIF1, AIFM2, AJUBA, AK3, AK5, AK7, AK9, AKAP10, AKAP11, AKAP13, AKAP17A, AKAP19, AKAP4, AKAP5, AKAP6, AKNA, AKNAD1, AKR1B1, AKR1B10, AKR1C4, AKR1D1, AKR7A2, ALAS2, ALB, ALDH18A1,
ALDH1A1, ALDH1A3, ALDH1B1, ALDH2, ALDH3B2, ALDH9A1, ALG1, ALG1L1P, ALG6, ALKBH3, ALKBH4, ALOX15B, ALOX5, ALOX5AP, ALPK3, ALX1, AMACR, AMBRA1, AMELX, AMELY, AMHR2, AMIGO3, AMMECR1, AMOT, AMPD3,
AMY1A, AMY2A, AMZ1, ANAPC10, ANAPC16, ANAPC7, ANG, ANGEL1, ANGPT2, ANGPTL1, ANGPTL7, ANK3, ANKDD1A, ANKFN1, ANKH, ANKK1, ANKMY1, ANKRD1, ANKRD24, ANKRD28, ANKRD29, ANKRD30B, ANKRD31, ANKRD33B, ANKRD34C,
ANKRD37, ANKRD52, ANKRD53, ANKRD55, ANKS1B, ANKS3, ANLN, ANO3, ANO4, ANP32A, ANTXR1, ANTXR2, ANXA1, ANXA11, ANXA13, ANXA2, ANXA7, AOC1, AOC2, AOX1, AP1G2, AP2B1, AP3S2, APBA3, APBB1,
APBB1IP, APBB2, APCDD1, APEX2, APLF, APLN, APMAP, APOA2, APOA4, APOA5, APOBEC4, APOH, APOL3, APOL4, APOLD1, APOM, APRG1, APTX, AQP1, AQP11, AQP4, AQP7, AQP9, AQR, AR,
ARAF, ARAP1, ARB2A, AREG, ARFGAP2, ARFGAP3, ARFIP2, ARHGAP19, ARHGAP23, ARHGAP24, ARHGAP25, ARHGAP27, ARHGAP29, ARHGAP33, ARHGAP36, ARHGAP39, ARHGAP4, ARHGDIA, ARHGDIB, ARHGEF1, ARHGEF28, ARHGEF3, ARHGEF39, ARHGEF6, ARHGEF9,
ARID4B, ARK2C, ARL13A, ARL13B, ARL14EP, ARL2BP, ARL3, ARL6, ARL6IP1, ARL6IP5, ARL6IP6, ARL9, ARMC5, ARMCX5, ARMCX5-GPRASP2, ARMH3, ARNT2, ARPC2, ARPC5L, ARPIN, ARPP21, ARRDC1-AS1, ARRDC3, ARSA, ARSB,
ARSK, ART1, ART3, ART4, ART5, ARX, ASAH1, ASAH2B, ASB10, ASB2, ASB6, ASB8, ASB9, ASCC1, ASCL4, ASIC1, ASPA, ASPH, ASPN, ASRGL1, ASS1, ATAD3B, ATAD3C, ATF7IP2, ATG2A,
ATG5, ATG7, ATL1, ATMIN, ATOH8, ATP11A, ATP11C, ATP1A4, ATP1B1, ATP1B4, ATP2A2, ATP2B1, ATP5F1A, ATP5IF1, ATP5MG, ATP5MK, ATP5PB, ATP6V0A4, ATP6V0B, ATP6V0C, ATP6V0E1, ATP6V1G3, ATP7A, ATP8B2, ATP8B4,
ATPAF2, ATRNL1, ATRX, ATXN1, ATXN2L, ATXN7, ATXN7L1, AURKB, AVIL, AVPR1A, AXDND1, B3GALNT1, B3GALNT2, B3GALT1, B3GNT1, B4GALT5, BAAT, BABAM1, BAHD1, BANK1, BASP1, BBOF1, BBOX1, BBS7, BBX,
BCAP29, BCAR1, BCCIP, BCL2A1, BCL2L2-PABPN1, BCL6, BCL7B, BCL9, BCLAF1, BCOR, BDH1, BDNF, BDP1, BEND2, BEND7, BEST3, BGN, BHLHE22, BICDL2, BID, BIK, BIN1, BIRC3, BIRC8, BKGD,
BLOC1S4, BLOC1S5, BLOC1S6, BLTP1, BLTP2, BMF, BMI1, BMP4, BMP5, BMPR1A, BMS1, BNIP3L, BOC, BOLA3, BORCS5, BRD2, BRD8, BRI3BP, BRPF1, BSDC1, BSG, BTBD10, BTBD18, BTBD19, BTBD3,
BTBD7, BTF3, BTLA, BTN3A1, BTN3A2, BTNL3, BUB3, BYSL, C10orf105, C10orf55, C10orf67, C10orf88, C10orf95, C11orf24, C11orf42, C11orf52, C11orf65, C11orf71, C11orf87, C12orf42, C12orf43, C14orf119, C14orf180, C14ORF184, C14orf39,
C15orf40, C16orf78, C16orf89, C18orf32, C19orf12, C19orf38, C19orf73, C1D, C1orf105, C1orf122, C1orf50, C1orf87, C1QBP, C1QTNF5, C1QTNF7, C20orf173, C22orf23, C22orf31, C2CD3, C3orf18, C3orf36, C4orf36, C4orf46, C5, C5orf22,
C6orf141, C6orf47, C6orf52, C7orf25, C8orf34, C8orf48, C9orf50, C9orf72, CA14, CA4, CA7, CA8, CAAP1, CABCOCO1, CABIN1, CABP5, CACHD1, CACNA1B, CACNA1C, CACNA1D, CACNA1G, CACNA2D4, CACNB1, CACNB2, CACNB4,
CACNG3, CACNG4, CACNG7, CAD, CADM3, CADPS2, CAGE1, CALCRL, CALD1, CALHM4, CALHM6, CALML5, CAMK1, CAMK2B, CAMKK1, CAMP, CAMTA2, CANT1, CAPN11, CAPN3, CAPN7, CAPS2, CAPZA2, CAPZA3, CARD10,
CARD14, CARD9, CARM1, CARMIL1, CARS1, CARS2, CASP10, CASP4, CASP6, CASP8, CASQ2, CAST, CASTOR3P, CAV3, CBL, CBLIF, CBX1, CBX3, CBX5, CCDC120, CCDC121, CCDC127, CCDC137, CCDC141, CCDC167,
CCDC171, CCDC172, CCDC174, CCDC178, CCDC198, CCDC22, CCDC28B, CCDC33, CCDC34, CCDC40, CCDC42, CCDC57, CCDC60, CCDC71, CCDC80, CCDC85C, CCDC88A, CCDC88C, CCDC89, CCDC92, CCDC97, CCHCR1, CCL11, CCL15, CCL18,
CCL19, CCL27, CCL3, CCL4, CCL4L1, CCL4L2, CCL5, CCL7, CCL8, CCM2, CCM2L, CCNA1, CCNH, CCNJ, CCNT2, CCPG1, CCR2, CCR6, CCR7, CCRL2, CCT4, CCT6A, CCT8L2, CD109, CD1D,
CD1E, CD2, CD200, CD200R1L, CD207, CD209, CD226, CD24, CD244, CD247, CD28, CD2BP2, CD300LD-AS1, CD33, CD34, CD40, CD53, CD63, CD68, CD74, CD86, CD8B, CDC123, CDC14A, CDC14B,
CDC16, CDC40, CDC42EP1, CDC42EP3, CDC42SE1, CDCP1, CDH11, CDH23, CDH3, CDH4, CDH6, CDH7, CDH8, CDK16, CDK17, CDKL5, CDKN1A, CDKN1C, CDKN2A, CDKN3, CDON, CDPF1, CDR1, CDS1, CDX1,
CDY1, CDY1B, CDY2A, CDY2B, CDYL, CEACAM1, CEACAM20, CEACAM21, CEACAM7, CEACAM8, CEBPE, CELA1, CELF1, CELF2, CENPB, CENPH, CENPM, CENPV, CEP112, CEP120, CEP126, CEP128, CEP152, CEP41, CEP55,
CEP57L1, CEP63, CEP85, CEPT1, CERK, CERS6, CERT1, CETN2, CETN3, CFAP100, CFAP126, CFAP161, CFAP20, CFAP206, CFAP210, CFAP221, CFAP410, CFAP418, CFAP43, CFAP44, CFAP47, CFAP58, CFAP61, CFAP96, CFD,
CFHR4, CFHR5, CFL2, CFLAR, CFP, CFTR, CGA, CGGBP1, CH25H, CHAC1, CHAMP1, CHCHD10, CHCHD6, CHD1, CHD1L, CHD2, CHD8, CHFR, CHI3L2, CHID1, CHKB, CHM, CHMP3, CHMP4A, CHN2,
CHODL, CHORDC1, CHRM2, CHRM3, CHRNA10, CHRNA4, CHRNB2, CHST14, CHST5, CHST6, CHTOP, CIAO2A, CIAPIN1, CIART, CIBAR1, CILK1, CILP2, CIMAP1B, CIMIP1, CIMIP2A, CIMIP2B, CIMIP4, CIMIP5, CINP, CIPC,
CISD3, CKAP2L, CKLF, CKLF-CMTM1, CLCA2, CLCF1, CLCN4, CLCN5, CLDN1, CLDN11, CLDN14, CLDN15, CLDN16, CLDN18, CLDN2, CLDN20, CLDN22, CLDN8, CLDN9, CLDND1, CLEC17A, CLEC18A, CLEC18B, CLEC18C, CLEC2B,
CLEC4D, CLEC9A, CLGN, CLIC5, CLINT1, CLIP1, CLIP2, CLIP3, CLN6, CLNK, CLPB, CLRN2, CLSPN, CLSTN2, CLTC, CLUH, CLUL1, CLVS1, CMC4, CMIP, CMTM1, CMTM4, CMTM5, CMTM6, CNBP,
CNFN, CNGA2, CNGA4, CNOT2, CNPY2, CNR1, CNRIP1, CNTLN, CNTN2, CNTN3, CNTN4, CNTNAP3, CNTNAP3B, CNTNAP4, CNTNAP5, CNTROB, COA1, COA7, COG4, COG5, COL11A2, COL12A1, COL17A1, COL19A1, COL1A2,
COL21A1, COL25A1, COL4A2, COL4A6, COL6A3, COL6A5, COLEC10, COLEC11, COLQ, COMMD2, COMMD3, COMMD3-BMI1, COMMD4, COMT, COPA, COPB1, COPG2, COQ10A, COQ3, COQ5, COQ8B, CORO2B, COTL1, COX10, COX15,
COX17, COX20, COX6B1, COX7C, CPA1, CPA2, CPD, CPE, CPEB3, CPEB4, CPLANE2, CPLX4, CPOX, CPQ, CPS1, CPSF3, CPSF4, CPT1A, CPT2, CRABP2, CRACD, CRACR2A, CRB1, CRB2, CREBRF,
CREBZF, CREM, CRHBP, CRIM1, CRIPT, CRISP1, CRISP3, CRISPLD1, CRISPLD2, CRLF1, CRLS1, CRNN, CRY1, CRYBA1, CRYBB1, CRYBB3, CRYBG1, CRYGA, CRYGC, CRYGD, CRYGN, CRYGS, CS, CSDE1, CSF3,
CSH1, CSH2, CSMD3, CSN1S1, CSN2, CSNK1A1L, CSNK1D, CSNK2A2, CSPP1, CSRNP3, CSRP3, CST11, CST5, CST9L, CSTF1, CSTPP1, CTAGE1, CTBP2, CTDP1, CTDSP1, CTDSPL, CTH, CTHRC1, CTIF, CTNNAL1,
CTNND1, CTNND2, CTPS1, CTSD, CTSE, CTSS, CTSW, CUBN, CUEDC1, CUL4B, CX3CL1, CXCL11, CXCL12, CXCL2, CXCR3, CXCR5, CXorf66, CYB561, CYB561D1, CYBC1, CYC1, CYP11A1, CYP11B1, CYP17A1, CYP21A2,
CYP27A1, CYP27B1, CYP2C8, CYP2C9, CYP2D6, CYP2S1, CYP3A4, CYP4A11, CYP4A22, CYP4B1, CYP4F11, CYP4F2, CYP4F8, CYP4Z1, CYP51A1, CYREN, CYSLTR2, CYTH3, CYTL1, CZIB, DAB2, DAB2IP, DACH1, DACH2, DACT1,
DACT2, DAOA, DAP, DBN1, DCAF13, DCAF16, DCAF8L1, DCDC2, DCLK3, DCLRE1A, DCST1, DCSTAMP, DCT, DCTN1, DCUN1D1, DCUN1D2, DCXR, DDI1, DDIAS, DDX11, DDX17, DDX19A, DDX23, DDX28, DDX3Y,
DDX4, DDX56, DDX59, DEFA6, DEFB119, DEFB126, DEFB132, DEMA1, DENND2D, DENND4C, DENND5A, DEPDC1B, DEPP1, DEPTOR, DERL2, DES, DESI1, DEXI, DGKH, DGKZ, DGLUCY, DHFR, DHFR2, DHH, DHRS1,
DHRS11, DHRS4, DHRS7B, DHRS9, DHX36, DHX38, DHX40, DIABLO, DIAPH3, DICER1, DIO2, DIP2A, DIP2C, DIRAS2, DIS3, DIS3L, DIS3L2, DISC1, DISP3, DKC1, DKK1, DKKL1, DLC1, DLD, DLG3,
DLG4, DLGAP1, DLL3, DLX2, DMAC2L, DMBX1, DMD, DMP1, DMTN, DMXL2, DNAAF11, DNAH1, DNAH11, DNAH12, DNAH6, DNAH7, DNAH9, DNAJA1, DNAJA2, DNAJB14, DNAJB9, DNAJC1, DNAJC3, DNAJC5G, DNAJC7,
DNAL1, DNASE2B, DNHD1, DNLZ, DNMT3B, DOCK3, DOCK4, DOCK7, DOCK8-AS1, DOK1, DOK3, DOP1B, DPEP1, DPH1, DPH7, DPM3, DPP10, DPP8, DPPA2, DPPA4, DPPA5, DPYSL3, DQX1, DRAXIN, DRC10,
DRC11, DRC5, DRC8, DRD3, DRICH1, DROSHA, DSC3, DSCAM, DSCR4, DSG3, DST, DSTYK, DTHD1, DTNA, DTNB, DTWD2, DTX3, DTX3L, DUOX1, DUOXA1, DUS1L, DUS4L, DUSP15, DUSP21, DUSP28,
DUSP7, DUSP9, DUT, DVL2, DYDC1, DYNAP, DYNC1H1, DYNC1I2, DYNC1LI1, DYNC2I1, DYNC2I2, DYNLL2, DYNLT3, DYRK1B, DYSF, DYTN, DZIP1, E2F3, E2F6, EBF1, EBLN2, ECE1, ECH1, ECHDC1, ECM1,
ECT2, ECT2L, EDA2R, EDAR, EDC3, EDN2, EDN3, EDRF1, EEA1, EED, EEF1AKMT1, EEF1AKMT3, EEF2KMT, EEFSEC, EFCAB12, EFCAB13, EFCAB14, EFCAB3, EFCAB5, EFCAB7, EFEMP1, EFHB, EFHC1, EFNA4, EFR3A,
EGFL8, EGFLAM, EGFR, EHBP1, EHHADH, EHMT1, EID1, EID2B, EIF1AY, EIF2B2, EIF2D, EIF3H, EIF4E, EIF4E2, EIF4E3, EIF4G1, EIF4G2, ELAVL2, ELAVL4, ELF2, ELF4, ELF5, ELK1, ELMO1, ELMOD1,
ELN, ELOA2, ELOVL5, ELOVL6, ELP1, ELP3, ELSPBP1, EMB, EMC10, EMC7, EMP1, EMSY, EMX2, ENAM, ENDOG, ENDOU, ENG, ENGASE, ENOPH1, ENOX2, ENPP1, ENPP2, ENPP3, ENTHD1, ENTPD1,
ENTPD3, ENTPD5, ENTPD7, ENTREP1, EP400, EPB41L5, EPHA1, EPHA10, EPHA5, EPHA6, EPHA7, EPHB6, EPS15, EPS15L1, EPS8L1, EQTN, ERAP1, ERBB2, ERCC4, ERCC6L2, ERG, ERGIC1, ERH, ERI3, ERMAP,
ERMARD, ESAM, ESR1, ESRRB, ESX1, ETFBKMT, ETNK2, ETV1, ETV3, EVA1A, EVI2B, EVI5, EXD1, EXD2, EXOC6, EXOG, EXOSC5, EXOSC9, EXT2, EXTL2, EYA1, EYA4, EYS, F2RL1, F2RL2,
FABP6, FADS2, FAM110B, FAM110D, FAM111A, FAM114A1, FAM120B, FAM135B, FAM13C, FAM151A, FAM151B, FAM161A, FAM162A, FAM174B, FAM177A1, FAM180A, FAM186B, FAM187B, FAM194C, FAM204A, FAM209A, FAM217B, FAM221A, FAM221B, FAM234B,
FAM24A, FAM3C, FAM3D, FAM43A, FAM47C, FAM53C, FAM76B, FAM78A, FAM78B, FAM86B1, FAM86C1P, FAM91A1, FAM9C, FANCD2OS, FAS, FASTKD1, FASTKD2, FAT3, FBLN5, FBN2, FBN3, FBXL17, FBXL6, FBXL7, FBXO11,
FBXO21, FBXO24, FBXO25, FBXO28, FBXO39, FBXO45, FBXO5, FBXO7, FBXO8, FBXO9, FCAMR, FCAR, FCF1, FCGR1A, FCGR3A, FCGRT, FCHO2, FCMR, FCN2, FCSK, FDFT1, FDX1, FDXR, FERD3L, FERMT1,
FETUB, FEZ2, FEZF1, FGA, FGB, FGF13, FGF2, FGF4, FGFR1, FGFR1OP2, FGFR2, FGFR4, FGL1, FGL2, FHIT, FHL2, FHL3, FHOD1, FIBIN, FIGN, FIGNL1, FIP1L1, FJX1, FKBP1A, FKBP2,
FKBP8, FLAD1, FLG, FLJ22184, FLRT2, FLRT3, FLT3LG, FLT4, FLVCR2, FMN2, FMO1, FMO2, FMO3, FMO4, FMR1, FN1, FNDC3A, FNDC4, FNDC9, FOCAD, FOLH1B, FOLR1, FOSL1, FOXB1, FOXD1,
FOXD4, FOXD4L1, FOXD4L3, FOXD4L4, FOXD4L5, FOXD4L6, FOXE1, FOXE3, FOXI1, FOXJ3, FOXL2, FOXN4, FOXO1, FOXP1, FOXP2, FOXP3, FOXRED1, FOXRED2, FPR2, FRAS1, FRAT2, FRG1, FRMD3, FRMD7, FSHB,
FSIP1, FTCD, FTHL17, FUNDC1, FUNDC2, FUS, FUT1, FUT3, FUT8, FXN, FXYD7, FYRD1, FZD10, FZD2, FZD6, FZD7, G0S2, GAB4, GABARAP, GABARAPL2, GABRA1, GABRA2, GABRA5, GABRB3, GABRG2,
GABRR1, GAD1, GAL3ST1, GAL3ST2, GALC, GALE, GALK2, GALNT13, GALNT14, GALNT18, GALNT4, GALNT5, GALNT6, GALNT7, GALNT8, GAPT, GARIN1B, GARIN4, GARIN5B, GART, GAS2, GAS2L1, GAS2L2, GAS7, GASK1B,
GBE1, GBP1, GBP5, GCA, GCAT, GCDH, GCH1, GCKR, GCLC, GCNT1, GCOM1, GCSAML, GCSH, GDAP1L1, GDF15, GDF3, GDF9, GDI1, GEMIN4, GEN1, GET4, GFI1B, GFM2, GFOD1, GFRA1,
GFRAL, GGA1, GGT7, GHR, GHRL, GHSR, GID8, GIGYF2, GIMAP1, GIMAP6, GINM1, GIT1, GJA1, GJA4, GJB2, GJC2, GK, GK2, GKAP1, GLB1L, GLB1L3, GLCCI1, GLCE, GLDC, GLIPR1L2,
GLRA3, GLRX, GLRX2, GLT1D1, GLT6D1, GLT8D1, GLT8D2, GLTPD2, GLUL, GLYATL1, GLYATL3, GM2A, GMDS, GMEB2, GMNN, GMPPB, GNA12, GNA13, GNAI3, GNAL, GNAT2, GNAZ, GNG10, GNG13, GNG4,
GNG5, GNL3, GNPDA2, GNRHR, GOLIM4, GON4L, GORASP2, GOT1, GOT2, GP1BA, GPALPP1, GPANK1, GPATCH4, GPATCH8, GPBAR1, GPBP1, GPHA2, GPHRA, GPHRB, GPN1, GPN3, GPR107, GPR149, GPR155, GPR156,
GPR161, GPR171, GPR174, GPR179, GPR18, GPR35, GPR63, GPR87, GPRASP1, GPRC5A, GPRC5C, GPRIN1, GPRIN2, GPX5, GPX8, GRAMD1B, GRAMD2B, GRAP2, GRB10, GRB7, GRHL1, GRHL3, GRIA1, GRIA4, GRIK5,
GRIN2B, GRIN3A, GRIP1, GRIPAP1, GRM1, GRM5, GRM8, GRPEL1, GRPR, GSDMB, GSG1, GSKIP, GSPT1, GSTA4, GSTK1, GSTM1, GSTO1, GSTT2, GSTT2B, GTF2A1L, GTF2A2, GTF2B, GTF2H2, GTF2H2C, GTF2H2C_2,
GTF2H4, GTF2I, GTF2IRD1, GTF2IRD2, GUCA1B, GUCY2F, GULP1, GXYLT1, GYPC, GZMA, H1-1, H1-2, H1-7, H2AB1, H2AB3, H2BC26, H2BC8, H2BW1, H2BW2, H3-5, H4C16, HABP4, HACD2, HACE1, HADH,
HAGH, HAL, HAO2, HARS2, HAS3, HAVCR2, HAX1, HBD, HBP1, HBZ, HCAR2, HCFC1, HCK, HCN1, HCN2, HCP5, HDAC3, HDAC8, HDAC9, HDDC2, HDGF, HDGFL3, HDX, HEBP2, HELLS,
HELQ, HEPH, HEPHL1, HEPN1, HERC5, HEXA, HEXIM1, HEXIM2, HEYL, HFM1, HGD, HGFAC, HHIPL1, HHLA2, HIBADH, HIBCH, HIKESHI, HILPDA, HINFP, HIPK1, HIPK2, HIPK3, HIRIP3, HLA-DMA, HLA-DPA1,
HLA-DPB1, HLA-DRB4, HMBOX1, HMCN1, HMG20A, HMGA1, HMGA2, HMGB3, HMGCS1, HMGCS2, HMGN3, HMGN5, HMGXB4, HMOX1, HMOX2, HNF4A, HNF4G, HNRNPA1L2, HNRNPD, HNRNPDL, HNRNPF, HNRNPH1, HORMAD2, HOXA1, HOXA2,
HOXA4, HOXA5, HOXA7, HOXB5, HOXC10, HOXC11, HOXC13, HOXC6, HOXD1, HOXD3, HOXD4, HP1BP3, HPCAL1, HPD, HRH1, HRH2, HROB, HS3ST1, HSBP1, HSD11B1, HSD17B11, HSD17B12, HSD17B4, HSDL2, HSF2,
HSPA12B, HSPA1L, HSPA4, HSPB1, HSPB7, HSPD1, HTR1D, HTR2C, HTR4, HTRA4, HUS1, HYAL1, HYAL2, HYAL4, HYDIN, HYI, HYLS1, IAPP, IARS1, IBSP, IBTK, ICA1, ICAM3, ICE2, ID3,
IDH1, IDNK, IDO1, IDS, IER3, IER5, IFI16, IFI27, IFI27L1, IFI30, IFI35, IFI44, IFI6, IFIT5, IFITM2, IFNA1, IFNA10, IFNA13, IFNA14, IFNA21, IFNA4, IFNA7, IFNG, IFNGR1, IFNL2,
IFRD1, IFT140, IFT20, IFT27, IFT56, IFT70A, IFTAP, IGBP1, IGDCC3, IGF1, IGF2R, IGFBP3, IGFL2, IGFL3, IGHMBP2, IGIP, IGLL5, IGSF5, IHO1, IKBKB, IKBKE, IKBKG, IKZF2, IKZF3, IL10RA,
IL10RB, IL13RA1, IL13RA2, IL17C, IL17D, IL17RD, IL17RE, IL18, IL18BP, IL18RAP, IL19, IL1RAPL1, IL1RN, IL2, IL20, IL20RB, IL21, IL22, IL23A, IL23R, IL24, IL25, IL27RA, IL2RA, IL32,
IL33R, IL36B, IL36R, IL37, IL5RA, IL6, IL7R, ILK, ILKAP, IMMT, INAVA, INF2, ING1, ING2, ING3, ING4, INHBC, INKA2, INPP1, INPP4A, INPP4B, INPP5B, INPPL1, INSL6, INSM1,
INSYN2B, INTS14, INTS3, INTS4, INTS6L, INTU, IP6K1, IPO4, IPO5, IPO8, IPPK, IQCJ, IQCJ-SCHIP1, IQCN, IQGAP3, IRAK3, IRAK4, IREB2, IRF1, IRF5, IRF9, IRGQ, IRS4, ISCA2, ISL1,
ISL2, ISYNA1, ITGA1, ITGA11, ITGA2B, ITGA7, ITGAM, ITGAV, ITGB2, ITGB3, ITGB3BP, ITGB5, ITGBL1, ITIH1, ITIH5, ITK, ITLN2, ITM2A, ITM2B, ITPKB, ITPKC, ITPR1, ITPR2, ITPRID2, JADE3,
JAG1, JAG2, JAKMIP2, JKAMP, JOSD2, JPH1, JPH2, JRK, JRKL, KALRN, KANK1, KANSL1L, KANSL2, KAT7, KATNAL2, KAZALD1, KAZN, KBTBD12, KBTBD4, KBTBD7, KBTBD8, KCMF1, KCNAB1, KCNAB2, KCNC2,
KCNH4, KCNH8, KCNIP1, KCNIP2, KCNIP4, KCNJ1, KCNJ13, KCNJ5-AS1, KCNJ6, KCNJ8, KCNK10, KCNK16, KCNMA1, KCNMB2, KCNN1, KCNN2, KCNN3, KCNQ2, KCNRG, KCNU1, KCTD1, KCTD11, KCTD18, KCTD3, KCTD4,
KCTD6, KDM2B, KDM3A, KDM3B, KDM4D, KDM4E, KDM5A, KDM5B, KDM5C, KHDRBS2, KIAA0753, KIAA1217, KIAA1586, KICS2, KIDINS220, KIF11, KIF12, KIF21B, KIF2A, KIF2B, KIF5A, KIFAP3, KIFC1, KIRREL1, KLF12,
KLF3, KLF5, KLF7, KLHDC9, KLHL13, KLHL18, KLHL21, KLHL34, KLHL42, KLHL5, KLK10, KLK11, KLK12, KLK6, KLRC1, KLRF1, KNL1, KPNA3, KPNB1, KRIT1, KRT10, KRT26, KRT33B, KRT34, KRT37,
KRT38, KRT40, KRT5, KRT6A, KRT7, KRT71, KRT72, KRT73, KRT78, KRT8, KRT80, KRTAP1-1, KRTAP1-3, KRTAP1-5, KRTAP10-3, KRTAP11-1, KRTAP19-6, KRTAP2-4, KRTAP24-1, KRTAP25-1, KRTAP26-1, KRTAP4-1, KRTAP4-11, KRTAP4-2, KRTAP4-8,
KRTAP5-4, KRTAP5-6, KRTAP8-1, KSR1, L3MBTL2, L3MBTL3, LACC1, LALBA, LAMA2, LAMA3, LAMB3, LAMP5, LAMTOR2, LANCL2, LARP4B, LASP1, LAYN, LBR, LCE1C, LCE1E, LCE2A, LCE2B, LCE2D, LCE6A, LCK,
LCN10, LCN6, LCN8, LCNL1, LCOR, LDAH, LDHD, LDLRAD1, LDLRAD3, LEAP2, LECT2, LEF1, LEKR1, LEMD1, LEMD2, LEPROTL1, LETM2, LFNG, LGALS12, LGALS14, LGALS3, LGALS7, LGALS8, LGI1, LGI2,
LGI3, LGR6, LHCGR, LHFPL4, LHFPL6, LHFPL7, LHPP, LHX3, LHX9, LIFR, LIG4, LILRA3, LILRB2, LILRB5, LIMS1, LIMS3, LIN7A, LINC01587, LINC02902, LINC02914, LINC03040, LINC03042, LINGO2, LINGO4, LIPF,
LIPM, LMBRD1, LMBRD2, LMCD1, LMNB2, LMO2, LMO3, LMX1A, LNPEP, LNX2, LOC100130890, LOC100132247, LOC100132396, LOC100287428, LOC100288797, LOC100329135, LOC147670, LOC285733, LOC286238, LOC388630, LOC389333, LOC440563, LOC644538, LOC730755, LOC81691,
LPAR3, LPAR6, LPIN3, LPL, LPP, LRATD1, LRATD2, LRBA, LRCH2, LRCH4, LRIG2, LRIG3, LRMDA, LRP1B, LRP2BP, LRP8, LRRC1, LRRC19, LRRC34, LRRC36, LRRC43, LRRC45, LRRC47, LRRC4B, LRRC4C,
LRRC66, LRRC7, LRRC70, LRRC73, LRRC75A, LRRC8B, LRRCC1, LRRIQ1, LRRN1, LRRN2, LRRN4CL, LRRTM2, LRRTM4, LRTM1, LRTM2, LRTM3, LSM10, LSM14A, LSMEM1, LTB, LTB4R2, LUC7L2, LUM, LURAP1L, LUZP1,
LUZP4, LY6H, LY75, LY75-CD302, LY9, LYG2, LYNX1, LYPD5, LYPD6, LYPD6B, LYPLA2, LYPLAL1, LYRM1, LYRM2, LYSMD2, LYSMD3, LYSMD4, LYVE1, LYZ, LYZL2, LYZL4, LYZL6, LZTS1, MACO1, MACROH2A1,
MAFG, MAGEA12, MAGEA3, MAGEA4, MAGEA6, MAGEA8, MAGEB1, MAGEB10, MAGEB2, MAGEB3, MAGEB4, MAGEC2, MAGEC3, MAGEL2, MAGI2, MAGIX, MAGOHB, MAGT1, MAK, MAL2, MAML1, MAML3, MANBA, MANF, MANSC1,
MAOB, MAP2, MAP2K1, MAP2K3, MAP3K1, MAP3K20, MAP3K6, MAP3K7CL, MAP4K5, MAP6, MAP7, MAP7D1, MAP7D3, MAPK1, MAPK10, MAPK14, MAPK6, MAPK8, MAPKAPK2, MAPKAPK5, MAPRE2, MARCKS, MARK2, MARK4, MARVELD1,
MASP2, MAST1, MAST4, MATN1, MATN3, MB, MBD3L3, MBD3L4, MBD3L5, MBD5, MBIP, MBL2, MBNL1, MBNL2, MBNL3, MBOAT2, MC2R, MC5R, MCC, MCEMP1, MCF2L, MCFD2, MCHR2, MCM10, MCM7,
MCM8, MCOLN1, MCOLN3, MCPH1, MCRIP1, MDC1, MDFIC, MDGA2, MDH1B, MDM4, ME2, ME3, MECOM, MECP2, MECR, MED1, MED10, MED20, MED31, MEF2A, MEF2B, MEF2C, MEGF9, MEMO1, MEN1,
MEOX2, MESP1, MEST, METTL17, METTL21C, METTL5, MEX3B, MFAP4, MFAP5, MFF, MFN1, MFNG, MGA, MGAT4A, MGAT5, MGAT5B, MGC87042, MGRN1, MGST1, MIA2, MICAL1, MICALL1, MID1, MID1IP1, MIDEAS
